Organism: Homo sapiens
Source: miEAA, miRPathDB GO Cellular component mature

microRNAs (6):
hsa-miR-200c-3p, hsa-miR-4731-3p, hsa-miR-200b-3p, hsa-miR-221-3p, hsa-miR-4801, hsa-miR-199a-5p

microRNA set: cytoplasmic side of plasma membrane
